ARG1
Homo sapiens, miEAA, NPInter mature

microRNAs (15):
- hsa-miR-1208
- hsa-miR-124-3p
- hsa-miR-137-3p
- hsa-miR-154-3p
- hsa-miR-19b-1-5p
- hsa-miR-25-3p
- hsa-miR-32-3p
- hsa-miR-363-3p
- hsa-miR-367-3p
- hsa-miR-4255
- hsa-miR-592
- hsa-miR-891b
- hsa-miR-892a
- hsa-miR-92a-1-5p
- hsa-miR-92b-3p
